Relations of Homo sapiens SIAE in curated interaction databases, through Pathway Commons

SIAE interacts with ADGRV1 (BioGRID) [PMID 26186194]; ARSB (IntAct/BioGRID) [PMID 26186194, 28514442]; ARSK (IntAct/BioGRID) [PMID 26186194, 28514442]; CEMIP2 (IntAct/BioGRID) [PMID 26186194, 28514442]; CHSY3 (IntAct/BioGRID) [PMID 26186194, 28514442]; CNTNAP3 (IntAct/BioGRID) [PMID 26186194, 28514442]; COCH (IntAct/BioGRID) [PMID 26186194, 28514442]; COL18A1 (IntAct/BioGRID) [PMID 26186194, 28514442]; CPE (IntAct/BioGRID) [PMID 26186194, 28514442]; CTSF (IntAct/BioGRID) [PMID 28514442]; DCBLD2 (IntAct/BioGRID) [PMID 26186194, 28514442]; DDX47 (BioGRID) [PMID 26186194]; DEFB109B (BioGRID) [PMID 33961781]; DNAJC3 (BioGRID) [PMID 33961781]; EDDM3A (BioGRID) [PMID 33961781]; ENTPD6 (BioGRID) [PMID 26186194]; EPHA1 (IntAct) [PMID 31413325]; ERAP1 (BioGRID) [PMID 26186194]; FAM162A (BioGRID) [PMID 26186194]; FASTKD3 (BioGRID) [PMID 26186194]; FBXO2 (BioGRID) [PMID 33961781]; FBXO6 (BioGRID) [PMID 22268729, 32409323]; GALNS (IntAct/BioGRID) [PMID 28514442]; GALNT7 (BioGRID) [PMID 26186194]; GDF11 (IntAct/BioGRID) [PMID 26186194, 28514442].
SIAE interacts with GFPT2 (BioGRID) [PMID 26186194]; HLA-B (IntAct/BioGRID) [PMID 26186194, 28514442]; ITGA8 (BioGRID) [PMID 26186194]; LAMB2 (IntAct/BioGRID) [PMID 26186194, 28514442]; LNPEP (IntAct/BioGRID) [PMID 26186194, 28514442]; MAN2B2 (IntAct/BioGRID) [PMID 26186194, 28514442]; MANBA (BioGRID) [PMID 26186194]; MANEA (BioGRID) [PMID 26186194]; MANEAL (IntAct/BioGRID) [PMID 26186194, 28514442]; MBTPS1 (IntAct/BioGRID) [PMID 26186194, 28514442]; MOXD1 (BioGRID) [PMID 26186194]; MR1 (BioGRID) [PMID 26186194]; MTDH (BioGRID) [PMID 22199357]; MYORG (IntAct/BioGRID) [PMID 26186194, 28514442]; NAAA (IntAct/BioGRID) [PMID 26186194, 28514442]; NAGLU (IntAct/BioGRID) [PMID 28514442]; NDST2 (IntAct/BioGRID) [PMID 26186194, 28514442]; NPTX1 (IntAct/BioGRID) [PMID 26186194, 28514442]; NPTXR (BioGRID) [PMID 33961781]; NRP2 (IntAct/BioGRID) [PMID 26186194, 28514442]; OAF (IntAct/BioGRID) [PMID 26186194, 28514442]; PLTP (IntAct/BioGRID) [PMID 26186194, 28514442]; PLXNB2 (BioGRID) [PMID 26186194]; POC1A (IntAct/BioGRID) [PMID 26186194, 28514442]; PTGFRN (BioGRID) [PMID 26186194].
SIAE interacts with PTPRK (BioGRID) [PMID 26186194]; RPP38 (BioGRID) [PMID 26186194]; SELENON (BioGRID) [PMID 26186194]; SGSH (BioGRID) [PMID 26186194]; TCTN1 (IntAct/BioGRID) [PMID 26186194, 28514442]; TENM3 (IntAct/BioGRID) [PMID 26186194, 28514442]; TGFBR3 (IntAct/BioGRID) [PMID 26186194, 28514442]; TGOLN2 (BioGRID) [PMID 35696571]; TMEM131 (BioGRID) [PMID 26186194]; TMEM132A (BioGRID) [PMID 26186194]; TMEM30A (BioGRID) [PMID 26186194]; TRIM25 (BioGRID) [PMID 29117863]; TRIM67 (BioGRID) [PMID 36215168]; TUBB3 (BioGRID) [PMID 33961781]; TUBB8 (BioGRID) [PMID 33961781].